# FAM170A (family with sequence similarity 170 member A)

Organism: Homo sapiens
Source: ChEA3 tissue library, liver
Content: genes co-expressed with the factor in samples of this tissue

Co-expressed genes (300):
FAM209B, AC019206.1, GUSBP6, RP1-272E8.1, RPL39P38, RPL6P8, TRMT112P1, RP11-268I9.4, OR4C11, RP1-32I10.11, JCHAINP1, RP11-294C11.10, RP11-822E23.5, OR6X1, RP11-301G21.1, CDY18P, PABPC1L2B, AC008834.2, RP11-432M8.15, XKRYP7, FTLP4, RP5-874C20.6, AGGF1P9, NMNAT1P2, ACTR6P1,
RPL9P15, PCGF7P, RP11-15B17.2, USP17L15, RPSAP50, RP1-66C13.4, MTND4P17, RP11-164C12.1, CTD-2619J13.1, VN1R66P, IMP3P1, FRG2LP, SUMO2P20, OR6T1, IL9, FAM187B, EEF1A1P20, RP11-355B11.1, ABC7-481722F1.1, CTD-2571L23.9, SPANXN5, CTD-2587H24.4, ADGRF5P2, PTGES3P4, PPP1R3A,
RP11-131O15.2, RP11-93K22.1, GLRX3P2, PRNT, RP3-497J21.1, OR7A17, RP11-274J15.2, GNAQP1, FRMD8P1, AC092569.2, SIGLEC27P, VN1R40P, RP11-1099M24.7, FAM197Y9, RP1-152L7.9, HNRNPA1P60, RP11-395M19.1, CYCSP4, HNRNPCP3, RP5-961K14.1, IPO7P2, PARP4P1, RPL19P13, RP11-690C23.5, EIF1P3,
DYNLL1P4, CADM2, MTND3P25, HMGB1P47, RPS15AP5, NAP1L4P3, RP11-312A15.3, RP11-734E19.1, RP11-350E12.5, RPL23AP8, ANP32BP1, OR2T32P, RP11-147L13.7, HMGB1P9, RP11-4M23.4, RPL12P44, DSTNP4, PKMP2, TRBV5-5, S100A7A, RP11-231N9.1, HNRNPA1P22, RP11-324H7.1, IGHV7-81, CT45A2,
HMGN1P20, RP11-144O23.8, CTD-2244C20.1, SMYD1, TRBV8-2, SEPTIN7P7, RP11-777B9.4, STK33P1, H3P16, EXOGP1, OR14L1, PARP4P3, RP11-841C19.1, YWHAZP3, OR4N2, TEKT1, HMGB1P24, TP53TG3E, TTC9B, AC004899.3, CCDC70, RP13-93L13.1, CSRP3, FXYD7, CDKL3,
RPL37AP8, RP11-320A16.1, AC139143.2, CTA-253N17.1, WBP1LP2, RP13-383K5.4, CHRNB3, MYOZ2, C16orf82, GTF2A1L, RPL15P20, TMA16P1, RP11-420J11.1, RPL23AP4, CPLX4, OR7E94P, UPF3AP2, GABRR2, OR2R1P, ARGFXP1, RPL31P33, DENND10P1, IPO8P1, RPL21P120, AC078899.1,
RTL3, AC017083.2, RP11-26H16.1, AC138649.1, RP11-29O13.1, RP11-204C16.4, IGKV3OR2-268, HMGB1P17, RP11-535M15.2, RP3-399J4.1, FAUP1, HMGN1P6, SSX13P, ANO7L1, FTLP1, ATP5MC1P7, CNGB3, DPPA3P2, RP11-1060J15.5, RPL23AP38, TRBV7-3, CA5AP1, MB, TRBV3-2, RPL21P71,
TUBBP9, POPDC2, MTND4LP1, CMA1, BFSP2, MTND1P3, SS18L2P1, RP1-241P17.7, RP11-1018J11.1, RP11-292K15.2, RPL5P19, MBD3L4, HMGN2P23, Z83313.1, OR10Q2P, NDUFA3P3, AC115617.2, DEFT1P2, FAM166AP2, RP11-460G11.2, UBTFL3, AE000661.36, AC117490.2, KLF3P2, RP11-616K6.1,
AC012306.2, H3P36, IGHVII-23-1, RP11-231P20.5, MAPRE1P1, RP11-586E1.1, CSNK1A1L, B3GNTL1P1, PCDH15, OR10AH1P, PDCL3P3, RP4-630J13.1, IL22, HSFX2, RP11-603J24.7, TRAJ11, MYL2, UBTFL6, MYBPC3, RP4-631H13.4, CTD-2017C7.3, OR4N3P, RP11-814E24.3, TMEM185AP1, KCNJ1,
IL20, RPSAP64, RP11-108B14.1, UQCRBP2, RP11-728K20.1, ATG4C, GDF5-AS1, OR7E11P, CLRN1, MARK2P10, IFITM9P, HPSE, RP11-96J19.1, WNT8B, TAS2R10, BMS1P13, RP11-10I6.2, HMGB1P20, YWHAZP5, AC138517.4, FAM90A12, EEF1A1P42, TRAV35, AGGF1P3, RP11-1365D11.1,
RP11-193H5.7, RP11-544M22.3, UNC45B, TIMM8AP1, EEF1E1-BLOC1S5, AC073055.2, IGIP, UPF3AP3, RP11-21G15.1, RP11-629O1.3, PDCD6IPP2, RP11-19N8.2, RP11-546B8.3, RP5-1055C14.6, CCT6P4, CKM, LINC02694, RPS11P7, NAP1L1P3, DAMA-236L13.19, OR1N1, CDY4P, AC092580.1, RP11-1109M24.7, EFCAB9,
RP11-112J1.3, PDSS1P2, BPIFB4, TTC23L, RPL21P119, BMS1P9, EEF1A1P1, COX6CP10, OR2L1P, KCNH7, VDAC3P1, RPL23AP48, RP11-452D2.1, RP11-80N2.2, TPT1P5, RP13-685P2.8, RP11-667M19.1, RP11-156G14.6, LAMTOR3P2, RP11-420L9.2, SNAPC5P1, MTATP6P24, LIN28AP2, RP11-278C7.1, FOXD4L5
